Organism: Homo sapiens
Source: Harmonizome dataset GDSC Cell Line Gene Expression Profiles
Set type: cell line
Association: gene-cell line associations by differential expression of gene across cell lines
Measurement: gene expression by microarray

High expression (54):
- PRRG1 (proline rich and Gla domain 1)
- HSD11B1 (hydroxysteroid 11-beta dehydrogenase 1)
- SAV1 (salvador family WW domain containing protein 1)
- ANKRD1 (ankyrin repeat domain 1)
- TNFSF18 (TNF superfamily member 18)
- RSAD2 (radical S-adenosyl methionine domain containing 2)
- TXK (TXK tyrosine kinase)
- CNN2 (calponin 2)
- PDP1 (pyruvate dehydrogenase phosphatase catalytic subunit 1)
- DYSF (dysferlin)
- HS3ST1 (heparan sulfate-glucosamine 3-sulfotransferase 1)
- CD2AP (CD2 associated protein)
- IFIT2 (interferon induced protein with tetratricopeptide repeats 2)
- DOCK9 (dedicator of cytokinesis 9)
- IFIT3 (interferon induced protein with tetratricopeptide repeats 3)
- CALM2 (calmodulin 2)
- FAM3C (FAM3 metabolism regulating signaling molecule C)
- ITGA2 (integrin subunit alpha 2)
- CTSE (cathepsin E)
- MTAP (methylthioadenosine phosphorylase)
- HBEGF (heparin binding EGF like growth factor)
- RBMS2 (RNA binding motif single stranded interacting protein 2)
- ZNF33B (zinc finger protein 33B)
- TRPV6 (transient receptor potential cation channel subfamily V member 6)
- LDLR (low density lipoprotein receptor)
- ITGBL1 (integrin subunit beta like 1)
- PRSS1 (serine protease 1)
- RIGI (RNA sensor RIG-I)
- PLSCR1 (phospholipid scramblase 1)
- CST6 (cystatin E/M)
- TSPAN2 (tetraspanin 2)
- STAT2 (signal transducer and activator of transcription 2)
- SERPINA5 (serpin family A member 5)
- RASA1 (RAS p21 protein activator 1)
- TGFB2 (transforming growth factor beta 2)
- TLR3 (toll like receptor 3)
- CTNNAL1 (catenin alpha like 1)
- IFIT1 (interferon induced protein with tetratricopeptide repeats 1)
- CNOT6 (CCR4-NOT transcription complex subunit 6)
- LTB (lymphotoxin beta)
- PLAC8 (placenta associated 8)
- PLAAT4 (phospholipase A and acyltransferase 4)
- RARRES1 (retinoic acid receptor responder 1)
- PVR (PVR cell adhesion molecule)
- CDH5 (cadherin 5)
- RASA2 (RAS p21 protein activator 2)
- FUT8 (fucosyltransferase 8)
- RFXANK (regulatory factor X associated ankyrin containing protein)
- TNFRSF11B (TNF receptor superfamily member 11b)
- ARFRP1 (ARF related protein 1)
- NFE2L3 (NFE2 like bZIP transcription factor 3)
- HERC5 (HECT and RLD domain containing E3 ubiquitin protein ligase 5)
- EDN1 (endothelin 1)
- MUC4 (mucin 4, cell surface associated)

Low expression (309):
TMEM168, FLCN, GP1BA, KLK13, CCDC40, ACACB, GNAZ, LRP1, WNT1, MC5R, COQ8B, DCLK2, KCNQ2, RAC3, SCT, C5AR1, MCHR1, LHCGR, ZER1, RUNDC3A, MYCNOS, GUCY1A2, POLR1B, ELAC2, FANCC,
CALY, LPA, WNT10B, TUT1, DHDDS, RYR3, PRTN3, LCAT, ANAPC5, DGCR5, KRT12, ITGAX, CAMK1D, LAG3, RBBP5, OR10H2, NEFH, DNASE1L3, NDUFAB1, CMA1, HAND2, SEC14L3, DLGAP1, NPHP4, REG1B,
ZBTB48, ATP1B2, HAS2, MPPE1, KRT38, SLC6A4, SYT12, ACSM1, NPAS1, GPR75, LRRC17, EFCC1, HYMAI, CHRD, MYO15B, PLEKHH3, GPR6, THAP3, LZTS1, CD37, AHI1, HIBADH, SLC6A11, LOC647070, NKG7,
COG7, ZNF415, SCN7A, EBF2, SEMG1, BMPR1B, EPO, SLC12A1, RIMS3, PLCE1, IQCH, ZNF764, S100PBP, PARN, PLA2G6, SLA, MTNR1A, RIMS2, VPS16, IL2RB, ABCC8, GARNL3, RDH8, CNGB1, ABCB4,
KRT36, GBX2, ZC3H7B, PUS1, SFSWAP, LOC399491, NOL12, GABRQ, POPDC2, CSAD, TMEM80, FSD1, ARHGAP33, SLC22A1, PPFIA3, MAP3K10, ISCU, CIAPIN1, CEND1, SLC25A16, KIAA1661, UBASH3A, P2RY11, HSD17B14, TCF21,
ATXN3L, CASP5, TTC13, CD1D, CRH, RNF40, GCN1, EVX1, SRSF9, TERF2, FKSG49, CNTN2, METTL9, CACNA1A, HCRTR1, WDR59, FTO, IVL, LTK, MED31, KLHDC4, LINC00339, ITPKA, PPP1R3A, TNNI3K,
ADAMTS2, HSPB6, FBXO24, ZNF556, KIF17, LY6G6D, PRY, PPP3R1, MAP3K19, DSPP, ZNF80, HBZ, HTR1B, CLEC10A, CCL1, EGR2, CALCA, SETD1B, TNNC2, SMAD4, FBXW12, SETDB1, COMP, CPN2, CCL24,
POMC, IL10RA, GRK4, TGS1, TERF2IP, RPL3L, FLRT1, PCDHB17P, ATP2A2, ZNF267, RPRD2, ULK1, SLC22A6, PAM16, TSPY1, DAPK2, RNF34, PYY2, KDM6B, PER1, TCF15, PRDM9, NR2E1, MT4, TRIAP1,
ZNF646, GPD1, KLK14, THUMPD1, TLX2, OSGIN1, CCDC82, PRG3, KCNV2, CRELD2, KCNA2, GGTLC2, PLCB2, CRYGD, SRRM2, NTN3, OPN1SW, RNPS1, KCNB2, CFP, DDX54, ITGAE, RHD, CCL18, DLEC1,
ZNF692, DPM3, FOXC2, SLC19A3, FMO3, SALL1, SLC6A1, SLC34A1, GAGE3, CCL11, TSGA10, KCNK12, KDM8, CHRM2, DENND4B, LMAN1L, ALDH4A1, RRP8, DNASE1L2, FBRS, AFG3L2, ZNF263, ZNF695, HOXD12, C1QL1,
GGA1, SPG7, INTS9, DCX, MYH1, HCG18, POU3F3, ANGPTL3, KRT33A, NFATC3, TFAP2B, TREM2, EFNA3, ALMS1, PGR, KALRN, ZNF132, SOAT2, KCNAB2, TNP2, APOBEC1, CHODL, P3H3, POLR2C, SESN1,
RGS11, MON2, UBOX5, MTMR3, DOCK2, GREB1, LLGL1, PRF1, HMGCS2, PGF, PNLIP, RHBDD3, OR1A2, DYRK2, WNT2B, DEAF1, AJAP1, ROBO2, PRM2, IL12B, DBT, SOD3, TSPYL2, SLC12A5, RDH5,
SOX12, ST8SIA2, CLCN6, SLC6A8, COX7A1, COLEC11, MBL1P, SCN1B, PDK1

Gene list: PANC-03-27
